Set: Palbociclib
Species: Homo sapiens
Database: KEA3, KinomeScan library
Content: kinases bound by a drug in KINOMEscan assays

Kinases bound (184):
TAOK1, PIP5K1A, IRAK4, MERTK, JAK3, RPS6KA4, ABL1, BMP2K, NEK11, CDK18, ULK3, KPCD2, CDKL5, DCLK3, SBK1, AAK1, CIT, DYRK1A, DCLK1, MP2K2, PKN2, MAST1, PIK3C2G, STK10, RPS6KA2,
LATS2, GAK, CDK14, CAMK2G, CAMK1G, MARK1, CHEK1, STK24, CDKL2, PKNB, PTK2B, MP2K1, MTOR, IRAK1, KPCD3, MYLK4, NEK5, PIK3CA, MET, NTRK1, PLK2, PGFRB, PIP5K1C, AURKB, CDK5,
RPS6KA3, DYRK1B, PIK3CB, CILK1, MATK, RPS6KA5, MARK3, M4K3, CDK16, ULK1, NEK4, CSNK1E, TAOK3, MAPK8, PFPK5, PLK1, RPS6KA6, CDK15, CDK7, DAPK1, CDK9, CDK13, KIT, CSNK1D, MYLK,
HIPK2, MAPK10, BTK, MYLK2, RPS6KB1, TTK, M3K12, STK33, ERN1, STK25, ROCK2, BMPR1B, MAP3K15, PIK3CG, CDKL1, MAP4K4, TLK1, MK09, STK16, MELK, MAP3K7, SRMS, ROCK1, M3K2, STK39,
DYRK2, RET, PHKG1, ALK, CSF1R, JAK2, EIF2AK4, DCLK2, BMPR2, CDK17, MAP3K3, IRAK3, NUAK2, FER, DAPK3, MAPK15, NTRK3, CDK4, SLK, CDK2, KPCD1, HIPK3, GRK7, DAPK2, MP2K3,
PLK4, MKNK2, NUAK1, MAP4K5, DSTYK, PFCDPK1, PIK3CD, KKCC1, CAMK2A, CAMK1, MAPK7, ULK2, AXL, TAOK2, GRK4, MAP3K19, RPS6KA1, CAMK2B, M4K1, NTRK2, STK26, MARK2, MP2K6, TBK1, CLK4,
TYK2, WEE1, PAK3, CSNK2A2, MINK1, PHKG2, HIPK4, CLK1, EIF2AK1, EGFR, RIOK1, CLK2, MLCK, PLK3, KCC2D, EIF2AK2, TSSK1B, TNIK, PI42C, IKBKE, NEK2, AMPK, NIM1K, CAMK1D, LRRK2,
CAMKK2, GSK3A, HIPK1, FLT3, PIP4K2B, PAK5, CSNK2A1, SRPK3, CSNK1A1
